Disease: stomatitis
Species: Mus musculus
Database: Alliance of Genome Resources disease annotations
Description: A mouth disease that is characterized by inflammation of the mouth and lips.
Identifier: DOID:9637
Synonyms: Oral Mucositides; Oral Mucositis; Oromucositides; Oromucositis; Stomatitides
Parent terms: is a mouth disease; is a lip disease
Child terms with annotated genes: Stevens-Johnson syndrome (24); aphthous stomatitis (5)
Evidence codes: IEA electronic annotation

Associated genes (2):
- Cat (catalase): marker via orthology, IEA based on Cat (Rno)
- Cyb5a (cytochrome b5 type A (microsomal)): marker via orthology, IEA based on CYB5A (Hsa)

Further genes annotated to more specific terms (29):
Gstm3 H2-Ab1 H2-Q4 H2-Q7 H2-M10.4 Gstm1 Hspd1 H2-M2 Tgfb1 Mthfr Gstm6 Clu H2-K1 H2-M10.1 H2-L H2-Q1 H2-Q2 Il10 H2-M3 Gstm2 H2-Q8 H2-T23 Hfe H2-M10.2 Tnf
H2-Q10 H2-D1 Nfkbiz H2-Q6
